# Dlgap1

Organism: Mus musculus
Source: miEAA, miRTarBase mature

microRNAs (5):
- mmu-miR-1896
- mmu-miR-202-5p
- mmu-miR-384-3p
- mmu-miR-425-5p
- mmu-miR-489-3p
